Organism: Pseudomonas aeruginosa PAO1
Source: Gene Ontology annotations
Aspect: biological process
Evidence codes: IBA biological aspect of ancestor

Genes annotated directly (1):
- kup (potassium transport system protein kup): involved in, IBA

GO term: potassium ion import across plasma membrane
The directed movement of potassium ions from outside of a cell, across the plasma membrane and into the cytosol.
Identifier: GO:1990573
Parent terms: is a potassium ion transmembrane transport; is a inorganic cation import across plasma membrane
